microRNA set: Rit1
Species: Mus musculus
Database: miEAA, miRTarBase mature

microRNAs (1):
- mmu-miR-324-3p
